# ZNF334 (zinc finger protein 334)

Organism: Homo sapiens
Source: ChEA3 tissue library, ovary
Content: genes co-expressed with the factor in samples of this tissue

Co-expressed genes (300):
FIMP1 RP11-384B12.3 CCDC62 CHMP1B MTHFR KRT33A MYOM1 KRTAP10-9 RP11-443F16.1 NVL ZSCAN23 KRT126P SNRPCP11 OR51A9P GOLGA6L2 THEMIS3P TRH DUX4L31 AC008074.5 WDR87 POU3F4 SOD1P1 RPL36AP53 CARMIL3 RP5-967N21.2
KIRREL2 AC002127.2 KCNC3 NPHS1 RPS17P14 HRCT1 ST6GAL2 TUB AC004870.5 AP000705.6 AGBL1 TEX38 DPF1 SNCAIP KRT84 AGGF1P8 NANOGNB HPS3 CDK5R2 SPACA7 NRADDP OR7E55P RSPO3 CCIN C3orf80
GRIA4 DEFA4 ZIC5 SLC22A13 CTC-441N14.4 SPTBN4 RPL5P33 DMTF1 FKBP4P6 DSP RNF11P2 SLC35G6 WT1 ANKRD20A18P ARHGAP33 OR8B9P UNC13A MTND5P1 RP11-220H4.2 COL11A2 MSTO1 TTC34 FAM32BP FOXO6 AGAP14P
OR2S2 FCF1P5 C2CD3 LEF1 TRPV6 MYO16 ZNF416 SLC36A2 LRRN3 RP11-362F19.2 NTRK1 PROCA1 CCDC60 FAM151B RANBP3 KRI1 PYDC1 MXRA5 IGHV1OR21-1 RP11-452D12.1 PAWRP1 OR2V2 OR7E108P RYKP1 MARK4
TNRC18P3 OR7E10P EMILIN1 MRPL22P1 PLCXD3 PAOX LTBP2 SSX2B RP11-812E19.12 EFHC1 TRBV29-1 RP11-107P7.6 STK32A RHOXF1 GTF2IP14 KRTAP6-3 ZRANB3 MKRN9P CTB-152G17.5 CH17-212P11.8 IGHVII-26-2 RP11-566K19.5 ALG1L9P USP12PY MTCL3
RP11-759A9.2 ENPP7P2 MTCYBP24 PRORY RP11-472B18.1 ADH7 RP11-819M15.1 PAX5 POLK ANK1 INTS6L CLEC18C PNLIP ALOX15P2 SSTR3 RP11-372K20.1 GHC-1077H7.2 NFKBIB KRTAP20-4 TYR RP11-449L13.2 SCN8A HSD3BP4 SLC35E1 OSBPL9P4
RP1-315G1.1 MYF5 CCDC57 VENTXP7 TSKS IZUMO1 RPL7P25 GAPDHS MTND1P3 TPST2P1 PSG10P LLPAC-136A2.1 OR52A1 ZNF837 IGHVII-53-1 YJEFN3 CTD-2501B8.5 ATCAY AC024082.3 RP11-701P16.3 RBM22P6 IRS4 RP11-22C8.1 SALL1P1 MTATP6P17
RBM22P7 PLA2G12AP2 ELOCP3 RP11-266I3.8 RP11-97F8.1 NOS2P2 SIDT1 RPL19P1 RP11-521C20.1 RP11-443I9.1 RP11-747H12.3 RPL34P27 SLC2A7 ADAMTS16 RP11-1100L3.4 ATP5MGP2 OR2AG2 PAGE4 STAG3L2 RPL7L1P12 RP11-379B18.1 DRAXINP1 GALNT16 OR1J2 GAD1
UCKL1 RP13-347D8.1 GUSBP8 RP11-115P21.1 CTD-2290C23.1 RPL3P5 AL008723.1 RPS3AP14 CRYBA4 STK31 RP11-478C6.1 CTB-23I7.3 SRSF10P1 IL10RA CCT7P1 RPL23AP14 UBE2V1P9 IL27 AP003068.18 MUC20 KB-1125A3.10 RP11-768G7.1 RBMS2P1 KHDC1L ANOS1
RP11-16P20.2 CLEC1A OR2A42 PCDHGC4 SLN CLUHP3 SULT1C5P DMRTC1 KCNA4 RP11-182N22.7 VDAC1P8 RP11-178L8.4 RPL7L1P11 AC003045.1 FTHL17 RPS7P11 C20orf173 CCDC102B L3MBTL4 MED15P5 CYP3A43 MTND4P21 RP11-159H20.3 KCNMB1 CTC-458A3.1
PRPF19P1 LINC02898 RARRES2P6 OR52E7P LLNLR-271C9.1 AC006987.6 CCNB3 RP11-127H13.1 FAM181B EPS15P1 RP11-345F18.1 RBMX2P5 FAR2P1 OR7E4P SMARCE1P3 RP11-388G3.1 CADM1 FUT1 AL590762.11 OLA1P2 MTND2P5 RP11-498M14.1 MED15P8 SPEF1 RP1-317E23.6
PQBP1 ST13P6 EIF3K CCDC33 C12orf42 RPSAP33 UBE2F-SCLY AICDA SNX18P4 FGF9 PCDHB7 NKPD1 OPALIN IP6K2 PTMAP1 AC063976.7 RP11-164H5.1 FAM90A6P GIMAP1 DMRTC1B CTB-1I21.2 RP11-14I17.1 OR52M2P RXRG MAGEA10
